signaling receptor complex adaptor activity
Dictyostelium discoideum, Gene Ontology annotations

The binding activity of a molecule that provides a physical support for the assembly of a multiprotein receptor signaling complex.

Identifier: GO:0030159
Synonyms: receptor signaling complex adaptor activity; receptor signaling complex scaffold activity; receptor signaling complex scaffold protein activity; receptor signalling complex adaptor activity; receptor signalling complex scaffold activity
Parent terms: is a signaling adaptor activity
Aspect: molecular function
Evidence codes: IBA biological aspect of ancestor

Genes annotated directly (1):
- gpbA (G protein b): enables, IBA
